Set: ddx20
Organism: Homo sapiens
Source: Harmonizome dataset GeneRIF Biological Term Annotations
Set type: biological term
Association: gene-biological term associations from literature-supported statements describing functions of genes
Measurement: association by literature curation
DEAD (Asp-Glu-Ala-Asp) box polypeptide 20. DEAD box proteins, characterized by the conserved motif Asp-Glu-Ala-Asp (DEAD), are putative RNA helicases. They are implicated in a number of cellular processes involving alteration of RNA secondary structure such as translation initiation, nuclear and mitochondrial splicing, and ribosome and spliceosome assembly. Based on their distribution patterns, some members of this family are believed to be involved in embryogenesis, spermatogenesis, and cellular growth and division. This gene encodes a DEAD box protein, which has an ATPase activity and is a component of the survival of motor neurons (SMN) complex. This protein interacts directly with SMN, the spinal muscular atrophy gene product, and may play a catalytic role in the function of the SMN complex on RNPs. [provided by RefSeq, Jul 2008] (NCBI Entrez Gene Database, 11218)

Genes (3):
- DDX20 (DEAD-box helicase 20)
- HSPB8 (heat shock protein family B (small) member 8)
- MIR140 (microRNA 140)
